FMN reductase complex
Escherichia coli K-12, Gene Ontology annotations

A protein complex capable of FMN reductase activity. Reduces FMN to FMNH2 in a NAD(P)H-dependent manner. In E.coli, consists of a SsuE dimer.

Identifier: GO:1990202
Synonyms: FMN reductase complex, NAD(P)H-dependent
Parent terms: is a oxidoreductase complex; part of cytosol
Aspect: cellular component
Evidence codes: IBA biological aspect of ancestor; IDA direct assay; IPI physical interaction

Genes annotated directly (1):
- ssuE (NADPH-dependent FMN reductase): part of, IDA PMID:10480865; IPI PMID:24816272; IBA
